GOBP_SURFACTANT_HOMEOSTASIS
Mus musculus, MSigDB 2026.2.Mm, GO biological process

surfactant homeostasis

Exact source: GO:0043129

Members (34):
Abca12, Abca3, Adgrf5, Bpifa1, Bpifa5, Ctsh, Epas1, Erbb4, Fgf7, Itgb6, Kdr, Lamp3, Lpcat1, Mbl1, Mbl2, Napsa, Nkiras1, Nkiras2, Nsf, Oas1a, Oas1c, Oas1d, Oas1e, Oas1f, Oas1h,
Pla2g4a, Ptger2, Pthlh, Rcn3, Sftpd, Tgfb1, Tmem63a, Tmem63b, Vegfa
